Transcription factor: ZNF227 (zinc finger protein 227)
Species: Homo sapiens
Database: ChEA3 tissue library, osteoblast
Content: genes co-expressed with the factor in samples of this tissue

Co-expressed genes (300):
JMY, ZNF436, SNX13, FBXO3, UBR2, SCYL3, RB1CC1, TRIM13, APPBP2, VPS50, FRS2, NAA30, RESF1, MKLN1, CHIC1, ZNF638, MIER1, DENND4C, CAPN7, ZNF772, ARHGAP12, ATF2, FAM135A, DOP1A, SEPSECS,
HECTD1, BRWD1, ZSCAN23, ZNF197, HECA, ZNF836, TRAPPC8, ZNF33A, RALGAPA1, ZNF354C, ZNF586, SLC30A7, BLTP1, XRN1, ZNF254, ZNF780B, SETX, KRIT1, SPG11, ZC3H11A, ZNF624, GAB1, ANKAR, ZNF776, DMXL1,
ZNF800, EPS15, ZNF615, ATMIN, ZXDB, ZNF91, TTBK2, TCP11L2, ZNF75D, ZNF417, ZYG11B, SMAD4, PIKFYVE, VPS13D, ELF2, DENND4A, ANKRD10, ASB7, ZNF181, ZNF570, WASHC4, ATM, FBXL4, PSEN1, HBP1,
ZRANB1, TMEM64, ATG2B, ZNF573, ZBTB1, SNRK, SAYSD1, MCC, USP34, OTULIN, HIPK3, TOGARAM1, RBM12B, ITSN2, MTERF1, MED13, ZNF623, ACAP2, CPLANE1, UBE4A, MPDZ, UBR5, KMT2C, PTPN4, ZNF510,
STX17, PARGP1, SHPRH, SLC49A4, TTC34, CEP85L, UBN2, ZNF484, PTEN, ZBTB11, ECPAS, ATAD2B, TMEM106B, ZZZ3, MAP2K4, RP11-33B1.1, PALS2, VWA8, FBXO25, TANK, NOTCH2, RP11-317B17.4, SAMTOR, FBXW7, DENND1B,
ZBTB41, ZNF543, GPATCH2L, CREBRF, CNOT6L, ZNF221, FBXO33, BICC1, ZBED6, BNIP2, TRIM4, BMS1P2, LCA5, ZNF782, ETNK1, ZNF420, RP11-632K20.7, BRAF, ARIH1, ZKSCAN8, SPATA7, ZBTB44, ZMYM2, ANKRD36, SPAST,
BRD10, PPM1A, WDR11, DHX32, VPS13B, SP3, HYCC2, RRAGB, ZNF112, ARHGEF12, PCMTD1, TRAPPC11, MON2, CDK13, ZBTB43, HELZ, LONP2, ELK4, ZNF652, VCPIP1, ZNF564, USP9X, TRPM7, TECRL, TOPORS,
NCOA2, ZNF12, AC092881.1, TP53INP1, PPP1R2, TBC1D12, ZNF148, KIF27, FAM185A, RIMKLBP2, TUT7, ANKIB1, EPC1, DSE, BBS9, CLIP4, TRIM33, ZNF613, CSNK1A1, LNPEP, FAM151B, DST, BIRC6, ZNF81, GCSAML,
TBL1XR1, PEX1, CPNE3, TDRD3, TRIM2, DCAF10, IL6ST, RP11-274B21.1, UBXN7, ANGEL2, KDM5A, CSPP1, MLH3, ZBTB33, PDXDC2P, MIB1, ZBTB10, S100PBP, ZBTB37, ATL3, POLR2M, ZNF805, ETAA1, ZSCAN31, CEP162,
N4BP2L2, PYGO1, CYP1B1, RC3H1, RP11-484L7.2, PAPOLG, PRDM5, GXYLT2, AC000367.1, ARFGEF1, RAP2A, VPS13C, ZNF189, VAPA, ZBTB20, HERC1, TOR1AIP1, SNX14, POLI, KLHL24, TMEM184C, DYRK1A, AP000866.1, HCFC2, RBM41,
CEP350, POFUT3, GOLM2, DCDC2B, DCUN1D1, HSPE1P26, RAB11FIP1P1, ZNF845, USP45, CHD9, ZMYM5, ZNF879, RBMS3, CEPT1, MED23, RANBP2, VPS54, TULP4, WDFY3, SLC66A3, USP24, NUFIP2, PRKCI, ZFYVE9, CAND1,
RSBN1, NFATC3, ZNF641, RNF139, TNKS, NF1, RO60, CSNK1G3, ARID4B, ZSCAN20, MYCBP2, AKAP9, TMEM135, KIDINS220, CDH11, ZFX, MORC3, SWT1, BMPR1A, CEP95, TBCEL, AASDH, GGNBP1, ZMYM4, ARL5A
